# negative regulation of protein metabolic process (GO:0051248)

Organism: Mus musculus
Source: miEAA, GO Annotations indirect mature

microRNAs (24):
- mmu-miR-105
- mmu-miR-15a-5p
- mmu-miR-181a-5p
- mmu-miR-1941-5p
- mmu-miR-19b-3p
- mmu-miR-1b-5p
- mmu-miR-223-3p
- mmu-miR-301b-3p
- mmu-miR-3090-3p
- mmu-miR-3097-3p
- mmu-miR-329-3p
- mmu-miR-345-3p
- mmu-miR-362-3p
- mmu-miR-362-5p
- mmu-miR-425-5p
- mmu-miR-466b-3p
- mmu-miR-466c-3p
- mmu-miR-466g
- mmu-miR-466m-3p
- mmu-miR-466o-3p
- mmu-miR-466p-3p
- mmu-miR-5098
- mmu-miR-541-5p
- mmu-miR-717
